# negative regulation of binding (GO:0051100)

Organism: Mus musculus
Source: miEAA, GO Annotations indirect mature

microRNAs (4):
mmu-miR-495-3p, mmu-miR-1192, mmu-miR-320-3p, mmu-miR-340-5p
